WAY-327936
Homo sapiens, Probes & Drugs

Targets (7):
- FTL (ferritin light chain): biochemical pActivity 4.55
- CRHBP (corticotropin releasing hormone binding protein): biochemical pActivity 5.22
- HTT (huntingtin): biochemical pActivity 4.85
- MEN1 (menin 1): biochemical pActivity 4.75
- LMNA (lamin A/C): biochemical pActivity 4.95
- CRHR2 (corticotropin releasing hormone receptor 2): biochemical pActivity 5.22
- KMT2A (lysine methyltransferase 2A): biochemical pActivity 4.75
